GO term: PDZ domain binding
Species: Gallus gallus
Database: Gene Ontology annotations
Description: Binding to a PDZ domain of a protein, a domain found in diverse signaling proteins.
Identifier: GO:0030165
Synonyms: DHR-domain binding; GLGF-domain binding
Parent terms: is a protein domain specific binding
Aspect: molecular function
Evidence codes: IEA electronic annotation; ISO sequence orthology

Genes annotated directly (1):
- FZD4 (frizzled class receptor 4): enables, IEA; ISO PMID:11044615

Genes annotated directly: enables, IEA (46):
FZD1, ACOX1, NKD1, BTBD11, EXOC4, LLGL2, ARHGAP29, PLEKHA2, KIF14, SDC2, RPS6KA1, PARK2, GPR37, PSEN1, SHISA9, MUSK, SLC9A3R1, SLC22A5, SLC22A4, SNTG2, ADAM17, FZD2, FZD3, CLDN16, CIT,
CFTR, FZD7, A0A8V0XYT9, PLEKHA1, SRR, LNX1, DOCK4, GRID2, KCNJ4, RAPGEF2, ADRB1, LOC101749023, FZD8, TBC1D10A, NSF, PTEN, CADM1, TSTD1, ARHGEF16, PDZK1P1, CRIM1
